Organism: Aspergillus nidulans FGSC A4
Source: Gene Ontology annotations
Aspect: molecular function
Evidence codes: IEA electronic annotation

Genes annotated directly (1):
- ANIA_06874: enables, IEA

GO term: GDP-Man:Man(1)GlcNAc(2)-PP-Dol alpha-1,3-mannosyltransferase activity
Catalysis of the reaction: a beta-D-Man-(1->4)-beta-D-GlcNAc-(1->4)-alpha-D-GlcNAc-diphospho-di-trans,poly-cis-dolichol + GDP-alpha-D-mannose = an alpha-D-Man-(1->3)-beta-D-Man-(1->4)-beta-D-GlcNAc-(1->4)-alpha-D-GlcNAc-diphospho-di-trans,poly-cis-dolichol + GDP + H+.
Identifier: GO:0004378
Synonyms: GDP-D-mannose:D-Man-beta-(1->4)-D-GlcNAc-beta-(1->4)-D-GlcNAc-diphosphodolichol 3-alpha-mannosyltransferase activity
Parent terms: is a alpha-1,3-mannosyltransferase activity; is a GlcNAc(2)-PP-Dol mannosyltransferase activity
